Gene list: regulation of cilium assembly
Species: Homo sapiens
Database: Harmonizome dataset GO Biological Process Annotations 2015
Description: Any process that modulates the frequency, rate or extent of cilium assembly. (Gene Ontology, GO_1902017)
Link: http://amigo.geneontology.org/amigo/term/GO:1902017
Set type: biological process

Genes (38):
EVI5, TBC1D9B, ODAD3, TBC1D21, TBC1D1, TBC1D8, TBC1D15, SGSM3, IFT88, TBC1D10A, IFT20, TBC1D30, FUZ, TBC1D2, TBC1D22B, TBC1D7, TBC1D22A, TBC1D13, EVI5L, TBC1D2B, USP6NL, TBC1D10B, ATG5, TBC1D10C, TBC1D17,
TBC1D24, RABGAP1, IFT140, CYLD, HAP1, BBS4, ATG3, TBC1D14, TBC1D20, TBC1D5, TBC1D19, VDAC3, TBC1D16
